Organism: Homo sapiens
Source: Harmonizome dataset CTD Gene-Chemical Interactions
Set type: chemical
Association: gene-chemical associations by manual literature curation
Measurement: association by literature curation

Genes (11):
XIAP, NFKBIA, FAS, BCL2L1, RALBP1, TNFRSF10B, TNFRSF10A, BIRC2, HSP90AB1, CHUK, RELA

Gene set: 4-(3-(1-adamantyl)-4-hydroxyphenyl)-3-chlorocinnamic acid
Link: http://ctdbase.org/detail.go?type=chem&acc=C480030
